# DNA replication, Okazaki fragment processing

Organism: Macaca mulatta
Source: Gene Ontology annotations
Aspect: biological process
Evidence codes: IEA electronic annotation

The DNA metabolic process, occurring during lagging strand synthesis, by which RNA primers are removed from Okazaki fragments, the resulting gaps filled by DNA polymerization, and the ends ligated to form a continuous strand.

Genes annotated directly (1):
- SLC25A16 (solute carrier family 25 member 16): involved in, IEA

Further genes annotated to more specific terms (1):
LIG1

Identifier: GO:0033567
Parent terms: is a DNA metabolic process; part of lagging strand elongation
Child terms with annotated genes: Okazaki fragment processing involved in mitotic DNA replication (1)
